Organism: Danio rerio
Source: Gene Ontology annotations
Aspect: biological process
Further genes annotated only to more specific terms: 321
Evidence codes: IBA biological aspect of ancestor; IEA electronic annotation; IMP mutant phenotype; ISS sequence or structural similarity

Genes annotated directly (7):
- tbc1d8b (TBC1 domain family member 8B): involved in, ISS
- jagn1a (jagunal vesicle mediated transporter 1a): involved in, ISS; IBA
- jagn1b (jagunal vesicle mediated transporter 1b): involved in, ISS; IBA
- popdc1 (popeye domain cAMP effector 1): involved in, ISS
- kxd1 (KxDL motif containing 1): involved in, ISS
- vps39 (VPS39 subunit of HOPS complex): acts upstream of or within, IMP PMID:18077594 | involved in, IEA; IBA
- vps41 (VPS41 subunit of HOPS complex): acts upstream of or within, IMP PMID:33764426 | involved in, IEA

Genes annotated directly: involved in, IEA (108):
- ackr4a (atypical chemokine receptor 4a)
- ackr4b (atypical chemokine receptor 4b)
- ap1b1 (adaptor related protein complex 1 subunit beta 1)
- ap1g2 (adaptor related protein complex 1 subunit gamma 2)
- ap1m1 (adaptor related protein complex 1 subunit mu 1)
- ap1m3 (adaptor related protein complex 1 subunit mu 3)
- ap2a1 (adaptor related protein complex 2 subunit alpha 1)
- ap2m1a (adaptor related protein complex 2 subunit mu 1a)
- ap2m1b (adaptor related protein complex 2 subunit mu 1b)
- ap3b1a (adaptor related protein complex 3 subunit beta 1a)
- ap3b2 (adaptor related protein complex 3 subunit beta 2)
- ap3d1 (adaptor related protein complex 3 subunit delta 1)
- ap4e1 (adaptor related protein complex 4 subunit epsilon 1)
- bet1 (Bet1 golgi vesicular membrane trafficking protein)
- bicd1a (BICD cargo adaptor 1a)
- cltb (clathrin, light chain B)
- cltca (clathrin, heavy chain a (Hc))
- cltcb (clathrin, heavy chain b (Hc))
- cltcl1 (clathrin heavy chain like 1)
- cnih2 (cornichon family AMPA receptor auxiliary protein 2)
- cnih3 (cornichon family AMPA receptor auxiliary protein 3)
- cnih4 (cornichon family member 4)
- copb1 (coat protein complex I subunit beta 1)
- copg2 (coat protein complex I subunit gamma 2)
- enpp2 (ectonucleotide pyrophosphatase/phosphodiesterase 2)
- enpp2l (ectonucleotide pyrophosphatase/phosphodiesterase 2-like)
- fuz (fuzzy planar cell polarity protein)
- gapvd1 (GTPase activating protein and VPS9 domains 1)
- gga1 (golgi associated, gamma adaptin ear containing, ARF binding protein 1)
- gga3a (golgi associated, gamma adaptin ear containing, ARF binding protein 3a)
- gga3b (golgi associated, gamma adaptin ear containing, ARF binding protein 3b)
- golt1a
- golt1ba
- hps1 (HPS1 biogenesis of lysosomal organelles complex 3 subunit 1)
- ilrun (inflammation and lipid regulator with UBA-like and NBR1-like domains)
- intu (inturned planar cell polarity protein)
- kif16ba (kinesin family member 16Ba)
- lrp10 (low density lipoprotein receptor-related protein 10)
- lrp3 (low density lipoprotein receptor-related protein 3)
- lrp8 (low density lipoprotein receptor-related protein 8, apolipoprotein e receptor)
- megf10 (multiple EGF-like-domains 10)
- megf6b (multiple EGF-like-domains 6b)
- mon1a (MON1 secretory trafficking family member A)
- mon1ba (MON1 secretory trafficking family member Ba)
- mon1bb (MON1 secretory trafficking family member Bb)
- pear1 (platelet endothelial aggregation receptor 1)
- prg4a (proteoglycan 4a)
- prg4b (proteoglycan 4b)
- rab11fip2 (RAB11 family interacting protein 2 (class I))
- rab32b (RAB32b, member RAS oncogene family)
- rab38a (RAB38a, member RAS oncogene family)
- rab38b (RAB38b, member of RAS oncogene family)
- rab38c (RAB38c, member of RAS oncogene family)
- rabgef1 (RAB guanine nucleotide exchange factor (GEF) 1)
- rin1a (Ras and Rab interactor 1a)
- rin1b (Ras and Rab interactor 1b)
- rin2a (Ras and Rab interactor 2a)
- rin2b (Ras and Rab interactor 2b)
- rin3 (Ras and Rab interactor 3)
- rinl (Ras and Rab interactor-like)
- scarb2c (scavenger receptor class B, member 2c)
- scarf1 (scavenger receptor class F, member 1)
- scarf2 (scavenger receptor class F, member 2)
- scfd1 (sec1 family domain containing 1)
- scfd2 (sec1 family domain containing 2)
- sft2d3 (SFT2 domain containing 3)
- si:ch211-266g18.9 (si:ch211-266g18.9)
- si:ch73-234b20.5 (si:ch73-234b20.5)
- snx17 (sorting nexin 17)
- spire1a (spire-type actin nucleation factor 1a)
- spire1b (spire-type actin nucleation factor 1b)
- spire2 (spire-type actin nucleation factor 2)
- sptbn2 (spectrin, beta, non-erythrocytic 2)
- ssc4d (scavenger receptor cysteine rich family member with 4 domains)
- stbd1 (starch binding domain 1)
- stx10 (syntaxin 10)
- stx12 (syntaxin 12)
- stx12l (syntaxin 12, like)
- stx16 (syntaxin 16)
- stx17 (syntaxin 17)
- stx19 (syntaxin 19)
- stx1a (syntaxin 1A (brain))
- stx2a (syntaxin 2a)
- stx2b (syntaxin 2b)
- stx3a (syntaxin 3a)
- stx5al (syntaxin 5A, like)
- stx7l (syntaxin 7-like)
- stxbp1a (syntaxin binding protein 1a)
- tbc1d12a (TBC1 domain family, member 12a)
- tbc1d12b (TBC1 domain family, member 12b)
- tbc1d14 (TBC1 domain family, member 14)
- tgfbrap1 (transforming growth factor, beta receptor associated protein 1)
- trappc1 (trafficking protein particle complex subunit 1)
- tsnare1 (T-SNARE Domain Containing 1)
- vamp3 (vesicle-associated membrane protein 3 (cellubrevin))
- vamp4 (vesicle-associated membrane protein 4)
- vamp5 (vesicle-associated membrane protein 5)
- vamp7 (vesicle associated membrane protein 7)
- vps18 (VPS18 core subunit of CORVET and HOPS complexes)
- vps53 (VPS53 subunit of GARP complex)
- vps9d1 (VPS9 domain containing 1)
- vti1a
- vtnb (vitronectin b)
- yipf1 (Yip1 domain family, member 1)
- zfyve27 (zinc finger, FYVE domain containing 27)
- zgc:110286 (zgc:110286)
- zgc:114123 (zgc:114123)
- zgc:63863 (zgc:63863)

Genes annotated directly: involved in, IBA (44):
arl14, arl5a, arl6, cacfd1, cyth1a, cyth1b, cyth2, cyth3a, cyth4a, cyth4b, gdi1, iqsec3a, iqsec3b, kif1ab, necap2, plekhj1, psda, rab31, rab42b, rab4a, rab4b, rab6a, rasef2, si:ch1073-165f9.2, si:dkey-17m8.1,
si:dkey-34d22.2, syt10, syt11a, syt11b, syt13, syt17, syt1a, syt2a, syt2b, syt3, syt5b, syt6a, syt7a, syt9a, tmed8, trim23, tsg101b, uevld, zgc:112334

Genes annotated directly: involved in, IBA; IEA (4):
zgc:77650 cracr2aa arf5 cracr2ab

Genes annotated directly: involved in, IEA; IBA (5):
- ap1s3a (adaptor related protein complex 1 subunit sigma 3a)
- ccz1 (CCZ1 vacuolar protein trafficking and biogenesis associated)
- vps33b (VPS33B late endosome and lysosome associated)
- vps45 (vacuolar protein sorting 45 homolog)
- vps33a (VPS33A core subunit of CORVET and HOPS complexes)

GO term: vesicle-mediated transport
A cellular transport process in which transported substances are moved in membrane-bounded vesicles; transported substances are enclosed in the vesicle lumen or located in the vesicle membrane. The process begins with a step that directs a substance to the forming vesicle, and includes vesicle budding and coating. Vesicles are then targeted to, and fuse with, an acceptor membrane.
Identifier: GO:0016192
Synonyms: vesicle transport; vesicular transport
Parent terms: is a transport; is a cellular process
Child terms with annotated genes: exocytosis (81); receptor-mediated endocytosis (40); vesicle budding from membrane (24); vesicle fusion (29); endosome to lysosome transport (14); endosomal transport (112); vesicle cargo loading (7); SNARE complex disassembly (3); transcytosis (3); late endosome to vacuole transport (19); Golgi vesicle transport (109); plasma membrane to endosome transport (1); multivesicular body sorting pathway (20); vesicle uncoating (2); vesicle-mediated transport to the plasma membrane (57); vesicle-mediated transport in synapse (55)
